semen specific
Homo sapiens, miEAA, isomiRdb Tissue specific mature

microRNAs (62):
- hsa-let-7c-5p
- hsa-miR-10226
- hsa-miR-10527-5p
- hsa-miR-107
- hsa-miR-10a-3p
- hsa-miR-1181
- hsa-miR-12114
- hsa-miR-12136
- hsa-miR-1238-3p
- hsa-miR-125a-3p
- hsa-miR-125b-2-3p
- hsa-miR-1282
- hsa-miR-135a-2-3p
- hsa-miR-141-3p
- hsa-miR-185-3p
- hsa-miR-20b-5p
- hsa-miR-221-3p
- hsa-miR-26b-5p
- hsa-miR-28-3p
- hsa-miR-296-3p
- hsa-miR-3120-5p
- hsa-miR-3194-3p
- hsa-miR-3196
- hsa-miR-320a-3p
- hsa-miR-320b
- hsa-miR-320c
- hsa-miR-324-5p
- hsa-miR-345-5p
- hsa-miR-3677-3p
- hsa-miR-375-3p
- hsa-miR-423-3p
- hsa-miR-4436b-5p
- hsa-miR-4492
- hsa-miR-4516
- hsa-miR-4703-3p
- hsa-miR-4714-3p
- hsa-miR-4740-3p
- hsa-miR-5008-3p
- hsa-miR-627-5p
- hsa-miR-6727-3p
- hsa-miR-6729-5p
- hsa-miR-6748-3p
- hsa-miR-6749-5p
- hsa-miR-6773-5p
- hsa-miR-6807-5p
- hsa-miR-6816-5p
- hsa-miR-6820-5p
- hsa-miR-6826-3p
- hsa-miR-6834-5p
- hsa-miR-6871-5p
- hsa-miR-7113-5p
- hsa-miR-718
- hsa-miR-769-3p
- hsa-miR-769-5p
- hsa-miR-7704
- hsa-miR-8061
- hsa-miR-873-3p
- hsa-miR-887-3p
- hsa-miR-891a-5p
- hsa-miR-892a
- hsa-miR-892c-3p
- hsa-miR-99a-3p
